Glutamate--cysteine ligase modifier (GCLM)
Therapeutic Target Database, literature-reported target

Gene: GCLM
Synonyms: Glutamate--cysteine ligase modifier subunit; Gamma-glutamylcysteine synthetase regulatory subunit; Gamma-ECS regulatory subunit; GCS light chain
Class: Aldo/keto reductase family
Function: cytosol, glutamate-cysteine ligase complex, enzyme regulator activity, glutamate-cysteine ligase catalytic subunit binding, glutamate metabolic process, glutathione biosynthetic process, positive regulation of glutamate-cysteine ligase activity, regulation of blood vessel size, response to drug, response to oxidative stress.

Drugs by highest clinical status
Investigative: Cystamine (inhibitor); Buthionine sulfoximine (inhibitor); N-Formylmethionine (inhibitor)
